Organism: Xenopus laevis
Source: Xenbase phenotype annotations

Genes whose perturbation gives this phenotype (8):
- shroom3.L (shroom family member 3 L homeolog): morpholino injection PMID:33500317
- mtss1.2.L (metastasis suppressor 1, gene 2 L homeolog): morpholino injection PMID:21471152
- cd2ap.S (CD2-associated protein S homeolog): morpholino injection PMID:38388461
- cd2ap.L (CD2-associated protein L homeolog): morpholino injection PMID:38388461
- gipc1.L (GIPC PDZ domain containing family member 1 L homeolog): morpholino injection PMID:33500317
- lrp2.L (LDL receptor related protein 2 L homeolog): morpholino injection PMID:33500317
- folr1.L (folate receptor alpha L homeolog): morpholino injection PMID:38388461
- mtss1.2.S (metastasis suppressor 1, gene 2 S homeolog): morpholino injection PMID:21471152

Phenotype: abnormal apical constriction
Abnormal apical constriction.
Identifier: XPO:0131744
